# NMDA glutamate receptor clustering

Organism: Bos taurus
Source: Gene Ontology annotations
Aspect: biological process
Evidence codes: IEA electronic annotation

The receptor clustering process in which N-methyl-D-aspartate (NMDA) receptors are localized to distinct domains in the cell membrane.

Genes annotated directly (1):
- RELN (reelin): involved in, IEA

Identifier: GO:0097114
Synonyms: N-methyl-D-aspartate receptor clustering; NMDA receptor clustering
Parent terms: is a neurotransmitter-gated ion channel clustering; part of postsynaptic membrane organization
